Set: spinal cord neural plate
Species: Danio rerio
Database: FishEnrichr library Anatomy GeneRIF
Set type: genes linked to the term through PubMed papers that mention both

Genes (10):
- cdx1a (caudal type homeobox 1a)
- cdx4 (caudal type homeobox 4)
- ihhb (Indian hedgehog signaling molecule b)
- kif11 (kinesin family member 11)
- shha (sonic hedgehog signaling molecule a)
- smad3a (SMAD family member 3a)
- smad3b (SMAD family member 3b)
- sulf1 (sulfatase 1)
- urp1 (urotensin-related peptide 1)
- urp2 (urotensin II-related peptide)
